Organism: Xenopus tropicalis
Source: Gene Ontology annotations
Aspect: biological process
Evidence codes: ISS sequence or structural similarity

Genes annotated directly (2):
- zfp36l2 (ZFP36 ring finger protein-like 2): acts upstream of or within, ISS
- cxcr4 (C-X-C motif chemokine receptor 4): acts upstream of or within, ISS

GO term: definitive hemopoiesis
A second wave of blood cell production that, in vertebrates, generates long-term hemopoietic stem cells that continuously provide erythroid, myeloid and lymphoid lineages throughout adulthood.
Identifier: GO:0060216
Synonyms: definitive haemopoiesis; definitive hematopoiesis
Parent terms: is a hemopoiesis
